# adenosine metabolic process

Organism: Saccharomyces cerevisiae S288C
Source: Gene Ontology annotations
Aspect: biological process
Evidence codes: RCA reviewed computational analysis

The chemical reactions and pathways involving adenosine, adenine riboside, a ribonucleoside found widely distributed in cells of every type as the free nucleoside and in combination in nucleic acids and various nucleoside coenzymes.

Genes annotated directly (1):
- YNK1 (nucleoside diphosphate kinase): involved in, RCA

Complexes and other annotated entities (2):
- Ribonucleoside-diphosphate reductase variant 2: involved in, RCA
- Ribonucleoside-diphosphate reductase variant 1: involved in, RCA

Further genes annotated to more specific terms (4):
ADK1, ADK2, ADE13, ADE12

Identifier: GO:0046085
Synonyms: adenosine metabolism
Parent terms: is a purine ribonucleoside metabolic process
Child terms with annotated genes: adenosine biosynthetic process (5)
